# Ripk1

Organism: Mus musculus
Source: miEAA, miRTarBase mature

microRNAs (2):
mmu-miR-124-3p, mmu-miR-155-5p
